GO term: extraocular skeletal muscle development
Species: Rattus norvegicus
Database: Gene Ontology annotations
Description: The process whose specific outcome is the progression of the extraocular skeletal muscle over time, from its formation to the mature structure. The extraocular muscle is derived from cranial mesoderm and controls eye movements. The muscle begins its development with the differentiation of the muscle cells and ends with the mature muscle. An example of this process is found in Mus musculus.
Identifier: GO:0002074
Parent terms: is a skeletal muscle tissue development; is a skeletal muscle organ development; part of camera-type eye development
Aspect: biological process
Evidence codes: IEP expression pattern; ISO sequence orthology

Genes annotated directly (6):
- Cacna1s (calcium voltage-gated channel subunit alpha1 S): acts upstream of or within, ISO
- Foxl2 (forkhead box L2): involved in, ISO
- Myh15 (myosin, heavy chain 15): involved in, IEP PMID:19948655
- Myom1 (myomesin 1): involved in, IEP PMID:12878677
- Myom2 (myomesin 2): involved in, IEP PMID:12878677
- Pitx2 (paired-like homeodomain 2): acts upstream of or within, ISO
